Moderate intellectual disability
Homo sapiens, DisGeNET, all sources

UMLS: C0026351
Class: Mental or Behavioral Dysfunction

Score 0.1 to 0.3 (223):
MECP2, MED13L, ATRX, DLG3, FMR1, TCF20, MED12, ANKRD11, SHANK3, B3GALNT2, AGTR2, AKT1, ANK3, APC, RERE, ATP6V1A, CACNA1A, CBL, ENTPD1, CDH11, CHD2, ERCC8, CLCN4, TPP1, DDC,
DDX3X, DMD, DNM1, DNMT3A, EGF, ACSL4, BPTF, FGF12, FGFR3, FGFR2, FOXG1, MTOR, GDI1, GLB1, GLUD1, GRIA3, GRIK2, GRIK4, GRIN2A, GRIN2B, GTF2E2, HCFC1, HMGCL, HNMT, HPRT1,
NDST1, ITPR1, KCNJ10, KCNQ3, KIF5A, LAMA2, MEF2C, MITF, MT-TE, NFIX, NHS, PAK3, PGM3, PIGC, PMM2, PPM1B, PPP2R5D, PPP3CA, PSPH, PTH2R, PURA, RALA, RPS6KA3, CLIP1, SARS1,
SCN1A, SCN2A, ST3GAL3, SLC2A1, SLC3A1, SMARCA2, SYP, SYT1, TAF1, TBCD, TCF4, TSPAN7, TWIST1, UBE2A, EZR, ZIC1, ZNF711, ZNF41, TUSC3, SHOC2, USP9X, CUL4B, PRSS12, CASK, DCHS1,
CRADD, SYNGAP1, AP1S2, BRSK2, SMC3, AIMP1, ADGRG1, COG1, MED23, ARHGEF6, PIGL, TECR, PREPL, FRMPD4, PTDSS1, NCAPD2, MED13, HUWE1, WARS2, CACNG2, TUBB3, COG5, ZBTB18, POMT1, EBP,
TBR1, STAG2, KDM5B, ZMYND11, MID2, POLR3A, IL1RAPL1, MAN1B1, PUF60, CNKSR2, DHX30, SHANK2, MAST1, WDFY3, TNIK, IQSEC2, BICD2, DMXL2, SATB2, RPGRIP1L, WASHC4, NCAPH, SLC35A3, FRRS1L, FTSJ1,
CIZ1, RTTN, NBEA, PGAP2, RBMX, DCPS, HOOK2, SCAPER, SLC45A1, KMT5B, CRBN, RSRC1, CNNM2, CC2D1A, NSUN2, TMEM70, LINS1, CWF19L1, PIGV, CDK5RAP2, CPAP, HDAC8, INPP5E, FMN2, COQ8A,
FERRY3, ZMIZ1, THOC2, SNX14, ARID1B, PCDH19, CC2D2A, ALX4, STEEP1, FIGNL1, SMOC1, XYLT1, UPF3B, MBOAT7, FAT4, FBXO31, EHMT1, CAMKMT, ALG13, ZC3H14, PGAP1, EDC3, NAA15, ASXL3, LMAN2L,
CLPB, MED25, TRAPPC9, HYCC1, SLC9A7, PIGO, PIGY, TMEM67, PGAP3, NACC1, RAB39B, TTC8, METTL23, PTCHD1, ARX, ARID2, TUBB, PIGW, TGM6, ZNF81, USP27X, RNU4ATAC, SCN1A-AS1

Score below 0.1, mostly text-mined (27):
- AFF2 (ALF transcription elongation factor 2)
- STYXL1 (serine/threonine/tyrosine interacting like 1)
- BRWD3 (bromodomain and WD repeat domain containing 3)
- BDH1 (3-hydroxybutyrate dehydrogenase 1)
- RUNX1T1 (RUNX1 partner transcriptional co-repressor 1)
- CYB5R3 (cytochrome b5 reductase 3)
- FMR1 (fragile X messenger ribonucleoprotein 1)
- GH1 (growth hormone 1)
- HTC2 (hypertrichosis 2 (generalized, congenital))
- KCNQ2 (potassium voltage-gated channel subfamily Q member 2)
- L1CAM (L1 cell adhesion molecule)
- MAPT (microtubule associated protein tau)
- CLCN4 (Cl-/H+ antiporter 4)
- PDE4D (phosphodiesterase 4D)
- SYN1 (synapsin I)
- TBX1 (T-box transcription factor 1)
- TFRC (transferrin receptor)
- PLEKHA8P1 (pleckstrin homology domain containing A8 pseudogene 1)
- ZDHHC9 (zDHHC palmitoyltransferase 9)
- VCX3A (variable charge X-linked 3A)
- TRPV6 (transient receptor potential cation channel subfamily V member 6)
- RGMA (repulsive guidance molecule BMP co-receptor a)
- TBC1D24 (TBC1 domain family member 24)
- NLGN4X (neuroligin 4 X-linked)
- FBXO11 (F-box protein 11)
- ANO6 (anoctamin 6)
- DBX2 (developing brain homeobox 2)
